Organism: Rattus norvegicus
Source: Rat Genome Database Pathway Ontology annotations
Evidence codes: ISO sequence orthology

Genes annotated directly: ISO from SMPDB (5):
Aars1, Aars2, Agxt, Gpt, Pc

Pathway: alanine metabolic pathway
Those metabolic reactions involved in the synthesis, utilization and/or degradation of alanine. Alanine is a non-essential amino acid with roles in glucose and protein metabolism.
Identifier: PW:0000438
Parent terms: is a hydrophobic amino acid metabolic pathway
